# high bone mass osteogenesis imperfecta

Organism: Homo sapiens
Source: GenCC gene-disease validity submissions

Genes (3):
- COL1A2 (collagen type I alpha 2 chain): supportive (autosomal dominant, Orphanet) PMID:21344539
- COL1A1 (collagen type I alpha 1 chain): supportive (autosomal dominant, Orphanet) PMID:21344539
- BMP1 (bone morphogenetic protein 1): supportive (autosomal dominant, Orphanet) PMID:22482805 PMID:27264419

Identifier: MONDO:0017791
